Compound: FC-116
Species: Homo sapiens
Database: Probes & Drugs

Targets (15):
- TUBA1A (tubulin alpha 1a): biochemical pActivity 6.87
- TUBA1B (tubulin alpha 1b): biochemical pActivity 6.87
- TUBA1C (tubulin alpha 1c): biochemical pActivity 6.87
- TUBA3C (tubulin alpha 3c): biochemical pActivity 6.87
- TUBA3E (tubulin alpha 3e): biochemical pActivity 6.87
- TUBA4A (tubulin alpha 4a): biochemical pActivity 6.87
- TUBB (tubulin beta class I): biochemical pActivity 6.87
- TUBB1 (tubulin beta 1 class VI): biochemical pActivity 6.87
- TUBB2A (tubulin beta 2A class IIa): biochemical pActivity 6.87
- TUBB2B (tubulin beta 2B class IIb): biochemical pActivity 6.87
- TUBB3 (tubulin beta 3 class III): biochemical pActivity 6.87
- TUBB4A (tubulin beta 4A class IVa): biochemical pActivity 6.87
- TUBB4B (tubulin beta 4B class IVb): biochemical pActivity 6.87
- TUBB6 (tubulin beta 6 class V): biochemical pActivity 6.87
- TUBB8 (tubulin beta 8 class VIII): biochemical pActivity 6.87
